Organism: Homo sapiens
Source: Rat Genome Database disease ontology annotations
Evidence codes: IAGP association of genotype and phenotype

Genes annotated directly (1):
- GJA1 (gap junction protein alpha 1): IAGP from ClinVar; IAGP from ClinVar PMID:11470490; IAGP from ClinVar PMID:12457340; 4 more

Disease: Hypoplastic Left Heart Syndrome 1
Identifier: DOID:9009087
Synonyms: HLHS1
Parent terms: is a hypoplastic left heart syndrome
